Set: Glossodynia
Species: Homo sapiens
Database: Enrichr library Rare Diseases AutoRIF Gene Lists
Set type: genes associated with a disease
Resource: https://amp.pharm.mssm.edu/geneshot/

Genes (15):
GAL TLE5 AFP F3 LPO BAD ARTN ITCH PALM AMPH TG GDNF GFRA3 TRPV1 GSR
